Organism: Danio rerio
Source: FishEnrichr library Phenotype GeneRIF Predicted zscore
Set type: genes predicted for the term from their co-expression with genes already linked to it

Genes (83):
fzd7a, boc, ddx39ab, znf503, nr2f1a, pou5f3, sox9a, tbx16, fbl, snu13b, vox, nipblb, smo, adgrg6, sox11a, and2, hey1, lfng, mmp11a, col1a1a, col4a6, stm, foxg1a, hapln1a, notch3,
pbx4, atp2b1a, and1, fgfr2, pnn, nr2e1, igf2bp1, snw1, id1, vrtn, bmp4, brd2a, etv4, tfap2a, dlx2a, dla, fgfr1a, sox5, flot2a, nog2, etv5b, elavl1a, hmcn2, hes1, dvl2,
rac1a, sfrp1a, fbln1, slc43a1a, dkc1, ezh2, fgfrl1b, apela, cdkn1bb, prdm14, asb11, sae1, dlx1a, rbmx, cdon, vap, col4a5, ccnd1, pcdh18b, smarca4a, s1pr1, jun, fzd7b, nanog, gpc4,
hdac1, snai1a, ebf3a, cxcr4a, bmp7a, mych, gli2a, vgll4l

Set: ear morphogenesis
